Organism: Drosophila melanogaster
Source: FlyEnrichr library GO Biological Process GeneRIF
Set type: genes linked to the term through PubMed papers that mention both

Genes (13):
- Tango1 (Transport and Golgi organization 1)
- 192347
- N (Notch)
- beta4GalNAcTB (beta1,4-N-acetylgalactosaminyltransferase B)
- ATP6AP2 (ATPase H+ transporting accessory protein 2)
- eys (eyes shut)
- meigo (medial glomeruli)
- wol (wollknaeuel)
- rumi (rumi)
- Efr (ER GDP-fucose transporter)
- GABPI (beta4GalNAcTB pilot)
- nac (neuronally altered carbohydrate)
- Pgant4 (Polypeptide N-Acetylgalactosaminyltransferase 4)

Gene set: protein glycosylation in endoplasmic reticulum (GO:0033577)
